glycine-tRNA ligase complex
Escherichia coli K-12, Gene Ontology annotations

A multimeric enzyme complex which, in bacteria, is usually a tetramer of two alpha and two beta chains and in eukaryotes, is usually a homodimer. Functions in the ligation of glycine and tRNA(Gly) to form glycyl-tRNA(Gly).

Identifier: GO:0009345
Synonyms: glycine-tRNA synthetase complex
Parent terms: is a catalytic complex; part of cytoplasm
Aspect: cellular component
Evidence codes: EXP inferred from experiment; IDA direct assay; IPI physical interaction

Genes annotated directly (2):
- glyQ (glycine--tRNA ligase subunit alpha): part of, EXP PMID:4923123; IDA PMID:6992865; IPI PMID:6992865
- glyS (glycine--tRNA ligase): part of, EXP PMID:4923123; IDA PMID:6992865; IPI PMID:6992865
